microRNA set: GO0060026 convergent extension
Species: Mus musculus
Database: miEAA, miRWalk GO mature

microRNAs (2):
- mmu-miR-16-5p
- mmu-miR-15a-5p
